# TRRAP

Organism: Homo sapiens
Source: Enrichr library BioPlex 2017
Set type: proteins that physically interact with the named protein or belong to its complex
Resource: http://bioplex.hms.harvard.edu/

Genes (22):
- RUVBL2 (RuvB like AAA ATPase 2)
- MYCL (MYCL proto-oncogene, bHLH transcription factor)
- PLAC1 (placenta associated 1)
- TADA3 (transcriptional adaptor 3)
- MRGBP (MRG domain binding protein)
- TADA2B (transcriptional adaptor 2B)
- CREB3L1 (cAMP responsive element binding protein 3 like 1)
- CACNG5 (calcium voltage-gated channel auxiliary subunit gamma 5)
- MORF4L2 (mortality factor 4 like 2)
- RUVBL1 (RuvB like AAA ATPase 1)
- SCN3B (sodium voltage-gated channel beta subunit 3)
- STAT2 (signal transducer and activator of transcription 2)
- MORF4L1 (mortality factor 4 like 1)
- FOXR1 (forkhead box R1)
- TADA1 (transcriptional adaptor 1)
- TAF6L (TATA-box binding protein associated factor 6 like)
- MEAF6 (MYST/Esa1 associated factor 6)
- H2BC1 (H2B clustered histone 1)
- YEATS4 (YEATS domain containing 4)
- KAT5 (lysine acetyltransferase 5)
- FOXR2 (forkhead box R2)
- ATXN7L3 (ataxin 7 like 3)
